Organism: Homo sapiens
Source: Rat Genome Database disease ontology annotations
Evidence codes: IAGP association of genotype and phenotype

Genes annotated directly (1):
- NAA20 (N-alpha-acetyltransferase 20, NatB catalytic subunit): IAGP from ClinVar; IAGP from OMIM; IAGP from ClinVar PMID:25741868

Disease: autosomal recessive intellectual developmental disorder 73
An autosomal recessive intellectual developmental disorder that is characterized by global developmental delay with hypotonia and mildly delayed walking, impaired intellectual development with poor or absent speech, and mildly dysmorphic features and that has material basis in homozygous mutation in the NAA20 gene on chromosome 20p11.
Identifier: DOID:0081233
Synonyms: MRT73
Parent terms: is a autosomal recessive intellectual developmental disorder; is a Muscle Hypotonia
